Organism: Drosophila melanogaster
Source: Alliance of Genome Resources curated wild-type expression (part 2 of 5)

Genes expressed here, continued:
- CG9636: (embryonic stage 15, RNA in situ); (embryonic stage 14, RNA in situ); 2 more
- CG10979: (embryonic stage 13, RNA in situ); (embryonic stage 16, RNA in situ); 2 more
- ATP8A: (embryonic stage 16, RNA in situ); (embryonic stage 13, RNA in situ); 2 more
- alpha4GT1: (embryonic stage 14, RNA in situ) PMID:19252929
- Ptpmeg: (embryonic stage 15, RNA in situ); (embryonic stage 13, RNA in situ); 2 more
- CG10359 (uncharacterized protein): (embryonic stage 15, RNA in situ); (embryonic stage 16, RNA in situ); 2 more
- RPA2: (embryonic stage 16, RNA in situ); (embryonic stage 13, RNA in situ); 2 more
- TkR99D: (third instar larval stage, immunohistochemistry) PMID:16193493
- PHDP: (embryonic stage 16, RNA in situ); (embryonic stage 14, RNA in situ); 2 more
- ATP7: (third instar larval stage, in situ reporter) PMID:18321764
- EndoB: (embryonic stage 16, RNA in situ); (embryonic stage 13, RNA in situ); 2 more
- Rab21: (third instar larval stage, in situ reporter) PMID:22000105
- ClpP: (embryonic stage 14, RNA in situ); (embryonic stage 16, RNA in situ); 2 more
- mago: (embryonic stage 16, RNA in situ); (embryonic stage 15, RNA in situ); 2 more
- Nup93-2: (embryonic stage 16, RNA in situ); (embryonic stage 13, RNA in situ); 2 more
- CG42232: (embryonic stage 13, RNA in situ); (embryonic stage 14, RNA in situ); 2 more
- trr: (embryonic stage 14, RNA in situ) PMID:10354481; (embryonic stage 15, RNA in situ) PMID:10354481; 3 more
- PolD1: (embryonic stage 13, RNA in situ); (embryonic stage 16, RNA in situ); 2 more
- msl-1: (embryonic stage 13, RNA in situ); (embryonic stage 14, RNA in situ); 2 more
- rg: (embryonic stage 14, RNA in situ); (embryonic stage 15, RNA in situ); 2 more
- sti: (embryonic stage 13, RNA in situ); (embryonic stage 16, RNA in situ); 2 more
- Poxn (Pox neuro): (dorsal closure stage, in situ reporter) PMID:19030109; (embryonic stage 15, in situ reporter) PMID:19030109; 11 more
- msk: (embryonic stage 13, RNA in situ); (embryonic stage 16, RNA in situ); 2 more
- Fer2: (embryonic stage 16, RNA in situ); (embryonic stage 14, RNA in situ); 2 more
- 5-HT2A: (third instar larval stage, in situ reporter) PMID:17443822
- Nf-YB: (embryonic stage 13, RNA in situ); (embryonic stage 16, RNA in situ); 2 more
- Ntan1 (N-terminal amidohydrolase 1): (embryonic stage 16, immunohistochemistry) PMID:30002129
- CG14186: (embryonic stage 13, RNA in situ); (embryonic stage 14, RNA in situ); 2 more
- Mid1: (embryonic stage 16, RNA in situ); (embryonic stage 13, RNA in situ); 2 more
- CG3544: (embryonic stage 13, RNA in situ); (embryonic stage 14, RNA in situ); 2 more
- Bacc: (embryonic stage 14, RNA in situ); (embryonic stage 16, RNA in situ); 3 more
- vkg: (wandering third instar larval stage, in situ reporter) PMID:9584098
- Boh1: (embryonic stage 15, RNA in situ); (embryonic stage 14, RNA in situ); 2 more
- Hsp110: (embryonic stage 13, RNA in situ); (embryonic stage 16, RNA in situ); 3 more
- Su(H): (embryonic stage 13, RNA in situ); (embryonic stage 14, RNA in situ); 4 more
- mir-124: (embryonic stage 14, in situ reporter) PMID:22347817; (embryonic stage 13, in situ reporter) PMID:22347817; 30 more
- dUTPase: (embryonic stage 15, RNA in situ); (embryonic stage 14, RNA in situ); 2 more
- Gs2: (embryonic stage 15, RNA in situ); (embryonic stage 13, RNA in situ); 2 more
- CG10638: (embryonic stage 14, RNA in situ); (embryonic stage 13, RNA in situ); 2 more
- PsGEF: (embryonic stage 15, in situ reporter) PMID:19422675
- Cenp-C: (embryonic stage 13, RNA in situ); (embryonic stage 15, RNA in situ); 2 more
- lncRNA:CR43650: (wandering third instar larval stage, in situ reporter)
- CG2865: (embryonic stage 14, RNA in situ); (embryonic stage 15, RNA in situ); 2 more
- lncRNA:CR45433: (wandering third instar larval stage, in situ reporter)
- kek6: (embryonic stage, RNA in situ) PMID:28846707
- CG9368: (embryonic stage 13, RNA in situ); (embryonic stage 16, RNA in situ); 2 more
- Cam: (wandering third instar larval stage, in situ reporter) PMID:9584098; (embryonic stage 17, RNA in situ) PMID:1280154; 7 more
- ana: (larval stage, immunohistochemistry) PMID:7916657; (larval stage, RNA in situ) PMID:7916657
- dpr13: (embryonic stage 15, RNA in situ); (embryonic stage 14, RNA in situ); 2 more
- Atg1: (larval stage, immunohistochemistry) PMID:18636236; (embryonic stage 14, RNA in situ); 4 more
- Set: (embryonic stage 16, RNA in situ); (embryonic stage 15, RNA in situ) PMID:20800572; 3 more
- Sema2a (Semaphorin 2a): (embryonic stage 16, RNA in situ); (embryonic stage 15, RNA in situ); 2 more
- dao: (embryonic stage 14, RNA in situ); (embryonic stage 13, RNA in situ); 2 more
- lin-52: (third instar larval stage, RNA in situ) PMID:22178095
- eEF1alpha1: (wandering third instar larval stage, in situ reporter) PMID:9584098
- Six4: (embryonic stage 15, RNA in situ) PMID:10381573
- XNP: (embryonic stage 14, RNA in situ); (embryonic stage 16, RNA in situ); 2 more
- disco: (embryonic stage 15, immunohistochemistry) PMID:1901263; (embryonic stage 15, RNA in situ) PMID:1901263
- CG10098: (embryonic stage 15, RNA in situ); (embryonic stage 16, RNA in situ); 2 more
- MRG15: (embryonic stage 13, RNA in situ); (embryonic stage 14, RNA in situ); 2 more
- kcc: (dorsal closure stage, RNA in situ) PMID:19828839; (embryonic stage 15, RNA in situ) PMID:19828839; 9 more
- hd: (embryonic stage 16, RNA in situ); (embryonic stage 14, RNA in situ); 2 more
- Calx: (embryonic stage 16, RNA in situ) PMID:10545508
- seq: (embryonic stage 13, RNA in situ); (embryonic stage 14, RNA in situ); 2 more
- NAAT1: (third instar larval stage, RNA in situ) PMID:18718864
- Mcm3: (embryonic stage 14, RNA in situ); (embryonic stage 16, RNA in situ); 2 more
- rept: (embryonic stage 15, RNA in situ); (embryonic stage 16, RNA in situ); 2 more
- Mmp2: (wandering third instar larval stage, RNA in situ) PMID:12530966; (embryonic stage 17, RNA in situ) PMID:12530966
- Tsp42Ee: (embryonic stage 16, RNA in situ); (embryonic stage 13, RNA in situ); 2 more
- Rab18: (third instar larval stage, in situ reporter) PMID:22000105
- Cul3: (embryonic stage 14, RNA in situ); (embryonic stage 13, RNA in situ); 2 more
- Hou: (embryonic stage 16, RNA in situ); (embryonic stage 13, RNA in situ); 2 more
- Nup54: (embryonic stage 13, RNA in situ); (embryonic stage 16, RNA in situ); 2 more
- wde (windei): (embryonic stage 14, RNA in situ); (embryonic stage 16, RNA in situ); 3 more
- sm: (embryonic stage 14, RNA in situ); (embryonic stage 15, RNA in situ); 2 more
- Syt4: (embryonic stage 14, RNA in situ) PMID:19863267; (embryonic stage 14, RNA in situ); 7 more
- scrt: (embryonic stage 15, in situ reporter) PMID:28305845; (embryonic stage 17, in situ reporter) PMID:28305845; 9 more
- CG17328: (embryonic stage 13, RNA in situ); (embryonic stage 16, RNA in situ); 2 more
- qkr58E-1: (embryonic stage 14, RNA in situ); (embryonic stage 15, RNA in situ); 2 more
- Ssdp: (embryonic stage 13, RNA in situ); (embryonic stage 16, RNA in situ); 2 more
- Sirt1: (wandering third instar larval stage, in situ reporter)
- Atg4b: (embryonic stage 16, RNA in situ); (embryonic stage 13, RNA in situ); 2 more
- CG12054: (embryonic stage 14, RNA in situ); (embryonic stage 16, RNA in situ); 2 more
- Tom70: (embryonic stage 16, RNA in situ); (embryonic stage 15, RNA in situ); 2 more
- Flo2 (Flotillin 2): (embryonic stage 16, immunohistochemistry) PMID:16154361; (embryonic stage 16, RNA in situ); 3 more
- Mad1: (embryonic stage 15, RNA in situ); (embryonic stage 13, RNA in situ); 2 more
- CG18476 (uncharacterized protein): (embryonic stage 13, RNA in situ); (embryonic stage 16, RNA in situ); 2 more
- Septin2: (embryonic stage 13, RNA in situ); (embryonic stage 16, RNA in situ); 2 more
- CG9395 (uncharacterized protein): (embryonic stage 13, RNA in situ); (embryonic stage 14, RNA in situ); 2 more
- kn: (embryonic stage 15, RNA in situ); (embryonic stage 13, immunohistochemistry) PMID:21695052; 6 more
- SH3PX1: (wandering third instar larval stage, immunohistochemistry) PMID:26567222; (wandering third instar larval stage, in situ reporter) PMID:26567222
- Nagk: (embryonic stage 16, RNA in situ); (embryonic stage 15, RNA in situ); 2 more
- Sac1: (embryonic stage 13, RNA in situ); (embryonic stage 14, RNA in situ); 2 more
- Ing5: (embryonic stage 15, RNA in situ); (embryonic stage 14, RNA in situ); 2 more
- CG4328: (embryonic stage 15, RNA in situ); (embryonic stage 16, RNA in situ); 2 more
- Nepl14: (embryonic stage 14, RNA in situ); (embryonic stage 16, RNA in situ); 2 more
- CG9705: (embryonic stage 14, RNA in situ); (embryonic stage 16, RNA in situ); 2 more
- RhoU: (embryonic stage 15, RNA in situ); (embryonic stage 14, RNA in situ); 2 more
- bnl: (wandering third instar larval stage, in situ reporter)
- LpR1 (Lipophorin receptor 1): (embryonic stage 15, RNA in situ); (embryonic stage 13, RNA in situ); 2 more
- CycB3: (embryonic stage 16, RNA in situ); (embryonic stage 13, RNA in situ); 2 more
- homer: (embryonic stage 16, immunohistochemistry) PMID:11784787; (embryonic stage 17, immunohistochemistry) PMID:11784787; 4 more
- Cul5: (larval stage, immunohistochemistry) PMID:21869472
- CG8818 (uncharacterized protein): (embryonic stage 14, RNA in situ); (embryonic stage 15, RNA in situ); 2 more
- Damm: (third instar larval stage, RNA in situ) PMID:11337486
- CG4440: (embryonic stage 14, RNA in situ); (embryonic stage 15, RNA in situ); 2 more
- Hmu: (embryonic stage 13, RNA in situ); (embryonic stage 16, RNA in situ); 2 more
- HP1b (Heterochromatin Protein 1b): (embryonic stage 14, RNA in situ); (embryonic stage 16, RNA in situ); 2 more
- Rab19: (embryonic stage 13, RNA in situ); (third instar larval stage, in situ reporter) PMID:22000105; 3 more
- Uba1: (embryonic stage 13, RNA in situ); (embryonic stage 15, RNA in situ); 2 more
- siz: (embryonic stage 13, RNA in situ); (embryonic stage 15, RNA in situ); 2 more
- Rab11: (third instar larval stage, in situ reporter) PMID:22000105; (embryonic stage 16, immunohistochemistry) PMID:19015884; 2 more
- SPARC: (embryonic stage 17, immunohistochemistry) PMID:18445681; (embryonic stage 16, immunohistochemistry) PMID:18445681; 2 more
- CG13894: (embryonic stage 16, RNA in situ); (embryonic stage 15, RNA in situ); 2 more
- Hsp27: (embryonic stage 13, RNA in situ); (embryonic stage 14, RNA in situ); 2 more
- CG11593: (embryonic stage 13, RNA in situ); (embryonic stage 16, RNA in situ); 2 more
- ctp: (embryonic stage 13, RNA in situ); (embryonic stage 15, RNA in situ); 2 more
- Nlg4: (third instar larval stage, in situ reporter) PMID:28912273; (embryonic stage 15, immunohistochemistry) PMID:28912273; 3 more
- Amy-p: (embryonic stage 15, RNA in situ); (embryonic stage 13, RNA in situ); 2 more
- e(y)3: (embryonic stage 16, RNA in situ); (embryonic stage 14, RNA in situ); 2 more
- hng2: (embryonic stage 16, RNA in situ); (embryonic stage 15, RNA in situ); 2 more
- Vha55: (embryonic stage 14, RNA in situ); (embryonic stage 15, RNA in situ); 2 more
- insv: (embryonic stage 14, RNA in situ); (embryonic stage 16, RNA in situ); 2 more
- Sfmbt (Scm-related gene containing four mbt domains): (embryonic stage 14, RNA in situ); (embryonic stage 15, RNA in situ); 2 more
- Hsp26: (embryonic stage 14, RNA in situ); (embryonic stage 15, RNA in situ); 3 more
- Stam: (embryonic stage 16, northern) PMID:10231582; (embryonic stage 16, RNA in situ); 9 more
- ase: (embryonic stage 15, RNA in situ); (embryonic stage 13, RNA in situ); 8 more
- crc: (wandering third instar larval stage, RNA in situ) PMID:10924469
- hb: (pupal stage P6, immunohistochemistry) PMID:21471381; (embryonic stage 16, RNA in situ); 3 more
- caps: (embryonic stage 17, in situ reporter) PMID:28305845; (embryonic stage 16, in situ reporter) PMID:28305845; 6 more
- RnpS1: (embryonic stage 14, RNA in situ); (embryonic stage 13, RNA in situ); 2 more
- Ack-like: (embryonic stage 14, RNA in situ); (embryonic stage 16, RNA in situ); 2 more
- CG7065: (embryonic stage 14, RNA in situ); (embryonic stage 13, RNA in situ); 2 more
- CG3662: (embryonic stage 15, RNA in situ); (embryonic stage 14, RNA in situ); 2 more
- Hmg-2: (embryonic stage 14, RNA in situ); (embryonic stage 15, RNA in situ); 2 more
- Ptp10D: (embryonic stage 15, immunohistochemistry) PMID:1657401; (embryonic stage 14, immunohistochemistry) PMID:17442824; 14 more
- jus: (embryonic stage 16, RNA in situ); (embryonic stage 15, RNA in situ); 2 more
- mts: (embryonic stage 14, RNA in situ); (embryonic stage 16, RNA in situ); 3 more
- CycE: (embryonic stage 16, RNA in situ); (embryonic stage 13, RNA in situ); 2 more
- stg: (embryonic stage 13, RNA in situ); (embryonic stage 14, RNA in situ); 2 more
- CG10338: (embryonic stage 16, RNA in situ); (embryonic stage 14, RNA in situ); 2 more
- Spred: (embryonic stage 15, RNA in situ); (embryonic stage 14, RNA in situ); 2 more
- Nos: (embryonic stage 15, RNA in situ); (embryonic stage 14, RNA in situ); 2 more
- CG2656: (embryonic stage 13, RNA in situ); (embryonic stage 15, RNA in situ); 2 more
- cdm: (third instar larval stage, in situ reporter) PMID:19403829
- barr: (embryonic stage 16, RNA in situ); (embryonic stage 13, RNA in situ); 2 more
- salm: (embryonic stage 14, RNA in situ); (embryonic stage 13, RNA in situ); 3 more
- Flacc: (embryonic stage 16, RNA in situ); (embryonic stage 14, RNA in situ); 2 more
- mir-252: (third instar larval stage, RNA in situ) PMID:23107381
- NK7.1: (wandering third instar larval stage, in situ reporter)
- ATPsynbeta: (embryonic stage 15, RNA in situ) PMID:16120280; (dorsal closure stage, RNA in situ) PMID:16120280; 5 more
- Ced-12: (embryonic stage 15, RNA in situ); (embryonic stage 13, RNA in situ); 2 more
- SecS (Sec synthetase): (embryonic stage 14, RNA in situ); (embryonic stage 15, RNA in situ); 2 more
- CCAP: (larval stage, in situ reporter) PMID:12736209; (third instar larval stage, in situ reporter) PMID:23784845; 5 more
- AMPdeam: (embryonic stage 16, RNA in situ); (embryonic stage 15, RNA in situ); 2 more
- Nplp1: (embryonic stage 15, RNA in situ); (embryonic stage 13, RNA in situ); 3 more
- mrt: (wandering third instar larval stage, in situ reporter)
- prg: (embryonic stage 16, RNA in situ); (embryonic stage 14, RNA in situ); 2 more
- CG12817: (embryonic stage 16, RNA in situ); (embryonic stage 15, RNA in situ); 2 more
- Taf10: (embryonic stage 9, immunohistochemistry) PMID:10669741
- numb: (embryonic stage 13, RNA in situ); (embryonic stage 16, RNA in situ); 2 more
- aurB (aurora B): (embryonic stage 16, northern) PMID:10231582; (embryonic stage 11, RNA in situ) PMID:10231582; 9 more
- Argk1: (embryonic stage 14, RNA in situ); (embryonic stage 13, RNA in situ); 2 more
- CG6254 (uncharacterized protein): (embryonic stage 14, RNA in situ); (embryonic stage 13, RNA in situ); 2 more
- emc: (embryonic stage 14, RNA in situ) PMID:7956831; (embryonic stage 14, RNA in situ) PMID:19519879; 9 more
- pros: (embryonic stage 11, immunohistochemistry) PMID:1540176; (third instar larval stage, in situ reporter) PMID:10777805; 4 more
- nolo: (embryonic stage 15, RNA in situ); (third instar larval stage, in situ reporter); 3 more
- Rab8: (third instar larval stage, in situ reporter) PMID:22000105; (embryonic stage 14, RNA in situ); 4 more
- ara: (larval stage, RNA in situ) PMID:8620542
- CG8861: (embryonic stage 16, RNA in situ); (embryonic stage 13, RNA in situ); 2 more
- hid: (embryonic stage 14, RNA in situ); (embryonic stage 15, RNA in situ); 3 more
- CG6340: (embryonic stage 15, RNA in situ); (embryonic stage 16, RNA in situ); 2 more
- Cyfip: (embryonic stage 16, immunohistochemistry) PMID:12818175; (embryonic stage 14, RNA in situ) PMID:12818175; 10 more
- crol (crooked legs): (embryonic stage 13, RNA in situ); (embryonic stage 15, RNA in situ); 2 more
- RhoBTB: (embryonic stage 15, RNA in situ); (embryonic stage 14, RNA in situ); 2 more
- usp: (embryonic stage 12, RNA in situ) PMID:1330482
- DnaJ-H: (wandering third instar larval stage, in situ reporter)
- Atu: (embryonic stage 16, RNA in situ); (embryonic stage 14, RNA in situ); 2 more
- Als2: (embryonic stage 15, RNA in situ) PMID:24702731; (embryonic stage 13, RNA in situ) PMID:24702731; 2 more
- TfIIS (RNA polymerase II elongation factor): (embryonic stage 15, RNA in situ); (embryonic stage 13, RNA in situ); 2 more
- sNPF-R: (third instar larval stage, in situ reporter) PMID:28604684; (embryonic stage 17, RNA in situ) PMID:12887405; 1 more
- Sf3b5: (embryonic stage 13, RNA in situ); (embryonic stage 16, RNA in situ); 2 more
- Ada3: (third instar larval stage, RNA in situ) PMID:17967867; (embryonic stage 14, RNA in situ); 3 more
- Ddc: (third instar larval stage, immunohistochemistry) PMID:3297852; (embryonic stage, in situ reporter) PMID:9343437; 1 more
- comt: (embryonic stage 14, RNA in situ); (embryonic stage 13, RNA in situ); 2 more
- Rab2: (embryonic stage 14, RNA in situ); (embryonic stage 16, RNA in situ); 3 more
- Arp1: (embryonic stage 14, RNA in situ); (embryonic stage 15, RNA in situ); 2 more
- CG14321: (embryonic stage 15, RNA in situ); (embryonic stage 16, RNA in situ); 2 more
- CG3184: (embryonic stage 15, RNA in situ); (embryonic stage 13, RNA in situ); 2 more
- CG3168: (embryonic stage 16, RNA in situ); (embryonic stage 13, RNA in situ); 2 more
- Slbp: (embryonic stage 15, RNA in situ); (embryonic stage 14, RNA in situ); 2 more
- Actbeta: (embryonic stage, RNA in situ) PMID:10446278
- Gabat: (embryonic stage 16, RNA in situ); (embryonic stage 13, RNA in situ); 2 more
- eEF1gamma: (embryonic stage 14, immunohistochemistry) PMID:19841092; (embryonic stage 13, immunohistochemistry) PMID:19841092
- mxc: (embryonic stage 16, RNA in situ); (embryonic stage 13, RNA in situ); 2 more
- vap: (embryonic stage 15, RNA in situ); (embryonic stage 16, RNA in situ); 2 more
- CG14502: (wandering third instar larval stage, in situ reporter)
- PIG-M: (wandering third instar larval stage, in situ reporter)
- Nf-YA: (embryonic stage 14, RNA in situ); (embryonic stage 16, RNA in situ); 2 more
- Fer1HCH: (wandering third instar larval stage, in situ reporter) PMID:19465081
- Snap25: (embryonic stage 14, RNA in situ) PMID:9272858; (embryonic stage 15, RNA in situ) PMID:9272858; 6 more
- CG13305: (embryonic stage 13, RNA in situ); (embryonic stage 15, RNA in situ); 2 more
- CG4707: (embryonic stage 15, RNA in situ); (embryonic stage 16, RNA in situ); 2 more
- Fhos: (embryonic stage 16, RNA in situ) PMID:15385168; (embryonic stage 17, RNA in situ) PMID:15385168; 1 more
- sv: (embryonic stage 13, in situ reporter) PMID:12702651; (embryonic stage 14, in situ reporter) PMID:12702651; 1 more
- Trl: (embryonic stage 16, RNA in situ); (embryonic stage 13, RNA in situ); 2 more
- ADD1: (embryonic stage 15, RNA in situ); (embryonic stage 16, RNA in situ); 2 more
- wit (wishful thinking): (third instar larval stage, immunohistochemistry) PMID:20392948; (embryonic stage 17, RNA in situ) PMID:22467519; 3 more
- Adar (Adenosine deaminase acting on RNA): (embryonic stage 14, RNA in situ) PMID:19720447; (embryonic stage 14, RNA in situ) PMID:25414802; 2 more
- trn: (embryonic stage 15, RNA in situ); (embryonic stage 14, RNA in situ); 2 more
- lncRNA:CR46003: (embryonic stage 15, RNA in situ) PMID:30393032
- Ge-1: (embryonic stage 15, RNA in situ); (embryonic stage 13, RNA in situ); 2 more
- ind: (embryonic stage 16, RNA in situ); (embryonic stage 13, RNA in situ); 2 more
- Rad60: (embryonic stage 15, RNA in situ); (embryonic stage 16, RNA in situ); 2 more
- RhoGAP71E: (embryonic stage 15, RNA in situ); (embryonic stage 16, RNA in situ); 2 more
- Herp (Homocysteine-induced endoplasmic reticulum protein): (wandering third instar larval stage, in situ reporter)
- Atat: (embryonic stage 14, RNA in situ); (embryonic stage 16, RNA in situ); 2 more
- CG6044: (embryonic stage 16, RNA in situ); (embryonic stage 15, RNA in situ); 2 more
- CG14615: (embryonic stage 13, RNA in situ); (embryonic stage 15, RNA in situ); 2 more
- ltl: (embryonic stage 15, RNA in situ); (embryonic stage 13, RNA in situ); 2 more
- dom: (third instar larval stage, immunohistochemistry) PMID:11262242
- ICA69: (embryonic stage 14, RNA in situ); (embryonic stage 15, RNA in situ); 2 more
- Jhbp1: (embryonic stage 16, RNA in situ); (embryonic stage 13, RNA in situ); 2 more
- Klp61F: (embryonic stage 15, RNA in situ); (embryonic stage 14, RNA in situ); 2 more
- E2f2: (embryonic stage 15, RNA in situ); (embryonic stage 14, RNA in situ); 2 more
- CNBP: (embryonic stage 15, RNA in situ); (embryonic stage 14, RNA in situ); 2 more
- kuz: (third instar larval stage, in situ reporter); (third instar larval stage, RNA in situ) PMID:9428413
- spartin: (third instar larval stage, immunohistochemistry) PMID:23439121
- arm: (embryonic stage 16, immunohistochemistry) PMID:2225066; (embryonic stage 15, immunohistochemistry) PMID:2225066; 4 more
- fs(1)h: (embryonic stage 14, RNA in situ); (embryonic stage 16, RNA in situ); 2 more
- dsx: (third instar larval stage, in situ reporter) PMID:20305646; (pupal stage P6, in situ reporter) PMID:20305646; 1 more
- CG42268: (embryonic stage 16, RNA in situ); (embryonic stage 14, RNA in situ); 2 more
- CG12177: (embryonic stage 14, RNA in situ); (embryonic stage 13, RNA in situ); 2 more
- D: (embryonic stage 15, RNA in situ); (embryonic stage 13, RNA in situ); 3 more
- Doa: (embryonic stage 13, RNA in situ) PMID:11014821; (embryonic stage 14, RNA in situ) PMID:11014821; 3 more
- Lac: (embryonic stage 13, RNA in situ); (embryonic stage 16, RNA in situ); 4 more
- Uba2: (embryonic stage 13, RNA in situ); (embryonic stage 16, RNA in situ); 2 more
- MED27: (embryonic stage 15, RNA in situ); (embryonic stage 16, RNA in situ); 2 more
- Atf3: (embryonic stage 16, RNA in situ); (wandering third instar larval stage, in situ reporter) PMID:22851689; 3 more
- l(3)B7-3-32: (embryonic stage 14, in situ reporter) PMID:28305845; (embryonic stage 16, in situ reporter) PMID:28305845; 2 more
- cnn: (embryonic stage 16, RNA in situ); (embryonic stage 13, RNA in situ); 2 more
- rump: (embryonic stage 15, RNA in situ); (embryonic stage 16, RNA in situ); 2 more
- Crg-1: (embryonic stage 15, RNA in situ); (embryonic stage 13, RNA in situ); 2 more
- Lamp1: (wandering third instar larval stage, in situ reporter)
- nAChRalpha2: (embryonic stage 16, RNA in situ); (embryonic stage 15, RNA in situ); 2 more
- egg: (embryonic stage 13, RNA in situ); (embryonic stage 15, RNA in situ); 2 more
- nebu: (embryonic stage 14, RNA in situ); (embryonic stage 13, RNA in situ); 2 more
- dpr11 (defective proboscis extension response 11): (third instar larval stage, in situ reporter) PMID:26687361
- scb: (embryonic stage 16, RNA in situ) PMID:9409675
- polybromo: (embryonic stage 15, RNA in situ); (embryonic stage 13, RNA in situ); 2 more
- kek1: (embryonic stage, RNA in situ) PMID:28846707
- Amy-d: (embryonic stage 13, RNA in situ); (embryonic stage 14, RNA in situ); 2 more
- Kap3: (embryonic stage 13, RNA in situ) PMID:12381871
- CG44774 (uncharacterized protein): (embryonic stage 13, RNA in situ); (embryonic stage 14, RNA in situ); 2 more
- CG5149: (embryonic stage 16, RNA in situ); (embryonic stage 13, RNA in situ); 2 more
- Hn: (larval stage, immunohistochemistry) PMID:1371286
- CG7071: (embryonic stage 15, RNA in situ); (embryonic stage 13, RNA in situ); 2 more
- FucT6 (alpha1,6-fucosyltransferase): (embryonic stage 14, RNA in situ); (embryonic stage 13, RNA in situ); 2 more
- Nlg2: (embryonic stage 13, RNA in situ); (embryonic stage 14, RNA in situ); 3 more
- tmod: (embryonic stage 16, RNA in situ); (embryonic stage 14, RNA in situ); 2 more
- CG31088 (uncharacterized protein): (embryonic stage 15, RNA in situ); (embryonic stage 14, RNA in situ); 2 more
- mam: (embryonic stage 17, RNA in situ) PMID:8919747; (embryonic stage 13, RNA in situ) PMID:8919747; 9 more
- bib (big brain): (larval stage, immunohistochemistry) PMID:18760387; (larval stage, in situ reporter) PMID:18760387
- Rab4: (third instar larval stage, in situ reporter) PMID:22000105
- axo: (embryonic stage, immunohistochemistry) PMID:10037607
- sw: (embryonic stage 16, RNA in situ); (embryonic stage 14, RNA in situ); 2 more
- BCL7-like: (embryonic stage 15, RNA in situ); (embryonic stage 14, RNA in situ); 2 more
- CG3703: (embryonic stage 13, RNA in situ); (embryonic stage 15, RNA in situ); 2 more
- MED15: (embryonic stage 13, RNA in situ); (embryonic stage 15, RNA in situ); 2 more
- CG13204: (embryonic stage 16, RNA in situ); (embryonic stage 15, RNA in situ); 2 more
- gsb: (embryonic stage 13, RNA in situ) PMID:3123319
- Akt: (embryonic stage 16, RNA in situ); (embryonic stage 15, RNA in situ); 2 more
- Arp2: (embryonic stage 15, RNA in situ); (embryonic stage 14, RNA in situ); 2 more
- topi (matotopetli): (embryonic stage 15, RNA in situ); (embryonic stage 14, RNA in situ); 2 more
- CG3625: (embryonic stage 15, RNA in situ); (embryonic stage 13, RNA in situ); 2 more
- Glut1: (embryonic stage 13, RNA in situ); (embryonic stage 14, RNA in situ); 2 more
- CG1622: (embryonic stage 14, RNA in situ); (embryonic stage 13, RNA in situ); 2 more
- cpo: (wandering third instar larval stage, in situ reporter) PMID:9584098; (wandering third instar larval stage, in situ reporter); 1 more
- sim: (dorsal closure stage, in situ reporter) PMID:8887317; (embryonic stage 17, in situ reporter) PMID:8887317; 16 more
- abd-A: (embryonic stage 14, immunohistochemistry) PMID:1979297; (embryonic stage 14, RNA in situ); 5 more
- Ggamma1: (embryonic stage 17, RNA in situ) PMID:7958961
- LpR2: (embryonic stage 15, RNA in situ); (embryonic stage 13, RNA in situ); 2 more
- Ssrp: (embryonic stage 14, RNA in situ); (embryonic stage 16, RNA in situ); 2 more
- NetA: (embryonic stage 13, RNA in situ); (embryonic stage 14, RNA in situ); 2 more
- betaTub56D: (third instar larval stage, in situ reporter); (embryonic stage 13, RNA in situ) PMID:3125412
- ebd1: (embryonic stage 15, RNA in situ); (embryonic stage 16, RNA in situ); 2 more
- Tmx3: (embryonic stage 15, RNA in situ); (embryonic stage 16, RNA in situ); 2 more
- Vsx1: (embryonic stage 13, RNA in situ); (embryonic stage 13, immunohistochemistry); 1 more
- achi: (embryonic stage 13, RNA in situ); (embryonic stage 16, RNA in situ); 2 more
- HPS4: (embryonic stage 14, RNA in situ); (wandering third instar larval stage, in situ reporter); 3 more
- Pka-C1: (wandering third instar larval stage, in situ reporter) PMID:9584098; (wandering third instar larval stage, in situ reporter)
- pum: (third instar larval stage, in situ reporter)
- LanA: (embryonic stage, immunohistochemistry) PMID:1425586
- ssh: (wandering third instar larval stage, in situ reporter)
- Rbf2: (embryonic stage 14, RNA in situ); (embryonic stage 16, RNA in situ); 2 more
- fd96Ca: (embryonic stage 13, RNA in situ); (embryonic stage 14, RNA in situ); 2 more
- E(spl)m6-BFM: (embryonic stage, RNA in situ) PMID:10072784
- Galphaq: (embryonic stage 14, RNA in situ); (embryonic stage 15, RNA in situ); 2 more
- Alh: (embryonic stage 13, RNA in situ); (embryonic stage 15, RNA in situ); 3 more
- retn: (embryonic stage 15, immunohistochemistry) PMID:12141428; (embryonic stage 16, immunohistochemistry) PMID:12141428
- Ctr9 (Ctr9): (embryonic stage 14, RNA in situ); (embryonic stage 16, RNA in situ); 2 more
- bru3: (embryonic stage 13, RNA in situ); (embryonic stage 15, RNA in situ); 2 more
- tap: (embryonic stage 15, RNA in situ); (embryonic stage 16, RNA in situ); 9 more
- spg: (embryonic stage 16, immunohistochemistry) PMID:21283588; (embryonic stage 16, RNA in situ) PMID:21283588; 8 more
- RhoGEF3: (embryonic stage 15, RNA in situ); (embryonic stage 13, RNA in situ); 2 more
- EndoA: (embryonic stage 13, RNA in situ); (embryonic stage 14, RNA in situ); 2 more
- ey: (embryonic stage 12, RNA in situ) PMID:10198632; (embryonic stage 15, RNA in situ) PMID:10198632; 12 more
- Septin1: (embryonic stage 13, RNA in situ); (embryonic stage 16, RNA in situ); 2 more
- TwdlT: (embryonic stage 16, RNA in situ); (embryonic stage 14, RNA in situ); 2 more
- HDAC4: (third instar larval stage, in situ reporter)
- cmb: (embryonic stage 14, RNA in situ); (embryonic stage 13, RNA in situ); 2 more
- CG3529: (embryonic stage 14, RNA in situ); (embryonic stage 13, RNA in situ); 2 more
- capt: (embryonic stage 13, RNA in situ); (embryonic stage 15, RNA in situ); 2 more
- spd-2 (spindle defective 2): (embryonic stage 14, RNA in situ); (embryonic stage 15, RNA in situ); 2 more
- Patr-1: (third instar larval stage, immunohistochemistry) PMID:23097047
- Dredd: (embryonic stage 13, RNA in situ) PMID:9740659
- e: (third instar larval stage, RNA in situ) PMID:9852943; (second instar larval stage, immunohistochemistry) PMID:12205712; 3 more
- CG4596: (embryonic stage 15, RNA in situ); (embryonic stage 14, RNA in situ); 2 more
- wor: (embryonic stage 15, RNA in situ) PMID:15366015; (first instar larval stage, RNA in situ) PMID:15366015; 12 more
- en: (embryonic stage 13, RNA in situ); (embryonic stage 16, RNA in situ); 2 more
- alphaSnap: (embryonic stage 14, RNA in situ); (embryonic stage 15, RNA in situ); 2 more
- Baldspot: (embryonic stage 15, RNA in situ); (embryonic stage 13, RNA in situ); 2 more
- Raf: (embryonic stage 16, RNA in situ); (embryonic stage 15, RNA in situ); 2 more

Structure: larval ventral nerve cord
Region of the larval central nervous system posterior to the gnathal neuromeres (Clark et al., 2018; Eschbach and Zlatic, 2020; Miroschnikow et al., 2020). It consists of three thoracic neuromeres, eight abdominal neuromeres and a terminal plexus (Clark et al., 2018).
Identifier: FBbt:00001102
Synonyms: larval ventral ganglion; vnc
Parent terms: is a ventral nerve cord; is a ganglion; is a ventral ectoderm derivative; part of larval central nervous system
Child terms with annotated genes: larval ventral nerve cord commissure (20); larval channel glial cell (25); larval A-subperineurial glial cell (14); medial dorsal subperineurial glial cell (12); dorsal lateral subperineurial glial cell (12); ventral lateral subperineurial glial cell (13); lateral ventral subperineurial glial cell (11); medial ventral subperineurial glial cell (11); medial lateral subperineurial glial cell (2); larval fpCC neuron (1); RP neuron (51); EG neuron (1); larval segmental nerve root (9); larval intersegmental nerve root (27); ventral nerve cord synaptic neuropil subdomain (4); larval VNC neuropil glial cell (96); larval abdominal neuromere (23); larval thoracic neuromere (12); period-positive median segmental interneuron (1); cell body rind of larval ventral nerve cord (23); embryonic/larval midline of ventral nerve cord (2)
